Disease: autosomal recessive intellectual developmental disorder 64
Species: Xenopus laevis
Database: Alliance of Genome Resources disease annotations
Description: An autosomal recessive intellectual developmental disorder that has material basis in homozygous mutation in the LINGO1 gene on chromosome 15q24.
Identifier: DOID:0081225
Synonyms: INTELLECTUAL DISABILITY, AUTOSOMAL RECESSIVE 64; LINGO1-RELATED CONDITION; Mental Retardation, Autosomal Recessive 64; MRT64
Parent terms: is a autosomal recessive intellectual developmental disorder
Evidence codes: IEA electronic annotation

Associated genes (2):
- lingo1.L (leucine rich repeat and Ig domain containing 1 L homeolog): implicated via orthology, IEA based on LINGO1 (Hsa)
- lingo1.S (leucine rich repeat and Ig domain containing 1 S homeolog): implicated via orthology, IEA based on LINGO1 (Hsa)
